Organism: Canis lupus familiaris
Source: Gene Ontology annotations
Aspect: biological process
Evidence codes: IEA electronic annotation

Genes annotated directly (2):
- PID1 (phosphotyrosine interaction domain containing 1): involved in, IEA
- SPHK2 (sphingosine kinase 2): involved in, IEA

Further genes annotated to more specific terms (6):
- ANTKMT (adenine nucleotide translocase lysine methyltransferase)
- ATP5IF1 (ATP synthase inhibitory factor subunit 1)
- ATPSCKMT (ATP synthase c subunit lysine N-methyltransferase)
- DNAJC30 (DnaJ heat shock protein family (Hsp40) member C30)
- PARP1 (poly(ADP-ribose) polymerase 1)
- VCP (valosin containing protein)

GO term: regulation of ATP biosynthetic process
Any process that modulates the frequency, rate or extent of ATP biosynthetic process.
Identifier: GO:2001169
Synonyms: regulation of ATP anabolism; regulation of ATP biosynthesis; regulation of ATP formation; regulation of ATP synthesis
Parent terms: is a regulation of purine nucleotide biosynthetic process; is a regulation of ATP metabolic process
Regulates: regulates ATP biosynthetic process
Child terms with annotated genes: regulation of mitochondrial ATP synthesis coupled proton transport (4); negative regulation of ATP biosynthetic process (2); positive regulation of ATP biosynthetic process (1)
